microRNA: rno-miR-3574
Species: Rattus norvegicus
Database: miRDB v6.0
Method: targets predicted by MirTarget, scored from 50 to 100; a score above 80 is most likely real

Predicted targets, score 80 to 90 (1):
- Cited2 (Cbp/p300 interacting transactivator with ED-rich tail 2)

Predicted targets, score 90 to 100 (1):
- St13 (ST13, Hsp70 interacting protein)
